CRMP1
Homo sapiens, Enrichr library BioPlex 2017

Set type: proteins that physically interact with the named protein or belong to its complex
Resource: http://bioplex.hms.harvard.edu/

Genes (11):
- ARFGAP1 (ARF GTPase activating protein 1)
- ARMC1 (armadillo repeat containing 1)
- CDCA8 (cell division cycle associated 8)
- DGUOK (deoxyguanosine kinase)
- DNAAF2 (dynein axonemal assembly factor 2)
- DPYSL3 (dihydropyrimidinase like 3)
- HAX1 (HCLS1 associated protein X-1)
- NUFIP1 (nuclear FMR1 interacting protein 1)
- PITHD1 (PITH domain containing 1)
- RRP7A (ribosomal RNA processing 7 homolog A)
- UBA5 (ubiquitin like modifier activating enzyme 5)
